microRNA set: C15orf65
Species: Homo sapiens
Database: miEAA, NPInter mature

microRNAs (2):
hsa-miR-145-3p, hsa-miR-5195-3p
